Set: GOCC_AXONEMAL_CENTRAL_APPARATUS
Species: Mus musculus
Database: MSigDB 2026.2.Mm, GO cellular component
Description: axonemal central apparatus
Exact source: GO:1990716

Members (10):
Spag16 Cfap65 Mycbpap Hydin Spag17 Cfap70 Spef1 Ccdc13 Spag6l Cfap69
